# gh1

Organism: Homo sapiens
Source: Harmonizome dataset GeneRIF Biological Term Annotations
Set type: biological term
Association: gene-biological term associations from literature-supported statements describing functions of genes
Measurement: association by literature curation

growth hormone 1. The protein encoded by this gene is a member of the somatotropin/prolactin family of hormones which play an important role in growth control. The gene, along with four other related genes, is located at the growth hormone locus on chromosome 17 where they are interspersed in the same transcriptional orientation; an arrangement which is thought to have evolved by a series of gene duplications. The five genes share a remarkably high degree of sequence identity. Alternative splicing generates additional isoforms of each of the five growth hormones, leading to further diversity and potential for specialization. This particular family member is expressed in the pituitary but not in placental tissue as is the case for the other four genes in the growth hormone locus. Mutations in or deletions of the gene lead to growth hormone deficiency and short stature. [provided by RefSeq, Jul 2008] (NCBI Entrez Gene Database, 2688)

Genes (6):
- GHRH (growth hormone releasing hormone)
- GH1 (growth hormone 1)
- IGF1 (insulin like growth factor 1)
- GHRHR (growth hormone releasing hormone receptor)
- HESX1 (HESX homeobox 1)
- GHR (growth hormone receptor)
